Organism: Sus scrofa
Source: Gene Ontology annotations
Aspect: biological process
Evidence codes: IEA electronic annotation; ISS sequence or structural similarity

Genes annotated directly (1):
- ATP2B1 (ATPase plasma membrane Ca2+ transporting 1): involved in, ISS

Genes annotated directly: involved in, IEA (15):
- CASP3 (caspase 3)
- BCL3 (BCL3 transcription coactivator)
- OTUD5 (OTU deubiquitinase 5)
- CIDEA (cell death inducing DFFA like effector a)
- GPNMB (glycoprotein nmb)
- N4BP1 (NEDD4 binding protein 1)
- IL10 (interleukin 10)
- HDAC9 (histone deacetylase 9)
- BTK (Bruton tyrosine kinase)
- NFKB1 (nuclear factor kappa B subunit 1)
- NLRP12 (NLR family pyrin domain containing 12)
- AXL (AXL receptor tyrosine kinase)
- LGR4 (leucine rich repeat containing G protein-coupled receptor 4)
- TYROBP (transmembrane immune signaling adaptor TYROBP)
- FOXP3 (forkhead box P3)

Further genes annotated to more specific terms (124):
GATA6, IL12A, TRIB2, IL23A, RELA, GBA1, PTPRC, MC1R, RELB, IFNG, GPR174, GHSR, TLR4, CMKLR1, JAK2, ARRB2, LAPTM5, TBX21, BPI, GBP1, TLR6, TREM2, CD24, PML, CD84,
HFE, TNF, RGCC, LGALS9, NMBR, SIGLEC1, NMB, TGFB1, KLHL22, NPLOC4, PPHLN1, DLL1, MAPKBP1, TASOR2, CUL3, TRIM27, HMOX1, LTF, ARG2, TSKU, TIGIT, IL23R, MACIR, SERPINB1, FURIN,
ADIPOQ, F2, LBP, GHRL, IL12B, KAT5, PTPN6, DHX58, THBS1, CD34, AKAP8, CHRNA7, MPHOSPH8, SMAD7, TGFB2, ABCD1, IL33R, ABCD2, ADCY7, BANF1, IL29, XAF1, ELANE, ATG5, CTPS1,
HOMER2, RBX1, IFT54, CD274, IL27RA, VSIG4, ARRB1, NR1H4, ZFPM1, DDX56, TGFB3, SLAMF1, PTPN22, ANXA1, TNFAIP3, FXR1, GAS6, NFKBIL1, HOMER3, C5AR2, SIGIRR, NFKBIA, NLRC3, ILRUN, APOD,
MUL1, PTPN11, MORC3, SSC5D, CACTIN, GLTPD2, LEF1, TRAIP, AGER, INHBB, RNF125, FN1, HAVCR2, IFNB1, ANXA4, OAS1, SARS1, REL, F2RL1, RARA, FOXJ1, ELF4, GPATCH3, PPM1B

GO term: negative regulation of cytokine production
Any process that stops, prevents, or reduces the rate of production of a cytokine.
Identifier: GO:0001818
Synonyms: down regulation of cytokine biosynthetic process; down regulation of cytokine production; down-regulation of cytokine biosynthetic process; down-regulation of cytokine production; downregulation of cytokine biosynthetic process; downregulation of cytokine production
Parent terms: is a regulation of cytokine production; is a negative regulation of gene expression; is a negative regulation of multicellular organismal process
Regulates: negatively regulates cytokine production
Child terms with annotated genes: negative regulation of cytokine production involved in immune response (11); negative regulation of type I interferon production (28); negative regulation of chemokine production (9); negative regulation of granulocyte macrophage colony-stimulating factor production (1); negative regulation of hepatocyte growth factor production (1); negative regulation of type II interferon production (12); negative regulation of interleukin-1 production (12); negative regulation of interleukin-10 production (10); negative regulation of interleukin-12 production (5); negative regulation of interleukin-13 production (3); negative regulation of interleukin-17 production (8); negative regulation of interleukin-18 production (1); negative regulation of interleukin-2 production (14); negative regulation of interleukin-23 production (1); negative regulation of interleukin-3 production (1); negative regulation of interleukin-4 production (3); negative regulation of interleukin-5 production (2); negative regulation of interleukin-6 production (25); negative regulation of interleukin-8 production (11); negative regulation of transforming growth factor beta production (6); negative regulation of fibroblast growth factor production (1); negative regulation of cytokine production involved in inflammatory response (13); negative regulation of macrophage colony-stimulating factor production (1); negative regulation of tumor necrosis factor superfamily cytokine production (33); negative regulation of vascular endothelial growth factor production (1)
